regulation of endothelial cell proliferation
Mus musculus, Gene Ontology annotations

Any process that modulates the frequency, rate, or extent of endothelial cell proliferation.

Identifier: GO:0001936
Parent terms: is a regulation of epithelial cell proliferation
Regulates: regulates endothelial cell proliferation
Child terms with annotated genes: negative regulation of endothelial cell proliferation (45); positive regulation of endothelial cell proliferation (101); regulation of blood vessel endothelial cell proliferation involved in sprouting angiogenesis (18); regulation of vascular endothelial cell proliferation (26)
Aspect: biological process
Evidence codes: IDA direct assay; IEA electronic annotation; IMP mutant phenotype; ISO sequence orthology; ISS sequence or structural similarity; TAS traceable author statement

Genes annotated directly (6):
- Aldh1a2 (aldehyde dehydrogenase family 1, subfamily A2): acts upstream of or within, IMP (regulates endothelial cell proliferation) PMID:14627725
- Bmp4 (bone morphogenetic protein 4): involved in, TAS PMID:20406889
- Kdr (kinase insert domain protein receptor): involved in, TAS PMID:20406889; IEA
- Lep (leptin): involved in, ISS; IEA; ISO
- Tek (TEK receptor tyrosine kinase): involved in, TAS PMID:20406889; IEA
- Tie1 (tyrosine kinase with immunoglobulin-like and EGF-like domains 1): acts upstream of or within, IMP (occurs in jugular lymph sac) PMID:20223757

Shown not to apply (1):
- Bmpr1a (bone morphogenetic protein receptor, type 1A): involved in, IDA PMID:20406889

Further genes annotated to more specific terms (137):
- Egr3 (early growth response 3)
- Nr2f2 (nuclear receptor subfamily 2, group F, member 2)
- Synj2bp (synaptojanin 2 binding protein)
- Agtr1a (angiotensin II receptor, type 1a)
- Aplnr (apelin receptor)
- Hspg2 (perlecan (heparan sulfate proteoglycan 2))
- Ang3 (angiogenin, ribonuclease A family, member 3)
- Adora2b (adenosine A2b receptor)
- Gata2 (GATA binding protein 2)
- Atp5f1a (ATP synthase F1 subunit alpha)
- Egf (epidermal growth factor)
- Pdgfb (platelet derived growth factor subunit B)
- Col4a3 (collagen, type IV, alpha 3)
- Fgfr3 (fibroblast growth factor receptor 3)
- Cxcr3 (C-X-C motif chemokine receptor 3)
- Acvrl1 (activin A receptor, type II-like 1)
- Ngfr (nerve growth factor receptor (TNFR superfamily, member 16))
- Ang6 (angiogenin, ribonuclease A family, member 6)
- Igf1 (insulin-like growth factor 1)
- Sp1 (trans-acting transcription factor 1)
- Atp5if1 (ATP synthase inhibitory factor subunit 1)
- Ang5 (angiogenin, ribonuclease A family, member 5)
- Apoe (apolipoprotein E)
- Stat1 (signal transducer and activator of transcription 1)
- Sparc (secreted acidic cysteine rich glycoprotein)
- Egfl7 (EGF-like domain 7)
- Ang4 (angiogenin, ribonuclease A family, member 4)
- Tgfbr1 (transforming growth factor, beta receptor I)
- Il12b (interleukin 12b)
- Prkca (protein kinase C, alpha)
- Prl (prolactin)
- Fgfr1 (fibroblast growth factor receptor 1)
- Itgb3 (integrin beta 3)
- Alox5 (arachidonate 5-lipoxygenase)
- Sirt1 (sirtuin 1)
- Vip (vasoactive intestinal polypeptide)
- Apela (apelin receptor early endogenous ligand)
- Scg2 (secretogranin II)
- Sema5a (sema domain, seven thrombospondin repeats (type 1 and type 1-like), transmembrane domain (TM) and short cytoplasmic domain, (semaphorin) 5A)
- Ager (advanced glycosylation end product-specific receptor)
- Flt1 (FMS-like tyrosine kinase 1)
- Ppp1r16b (protein phosphatase 1, regulatory subunit 16B)
- Plxnb3 (plexin B3)
- Ccl24 (C-C motif chemokine ligand 24)
- Vegfa (vascular endothelial growth factor A)
- Pdcd10 (programmed cell death 10)
- Pgf (placental growth factor)
- Plcg1 (phospholipase C, gamma 1)
- Mydgf (myeloid derived growth factor)
- Wnt2 (WNT family member 2)
- Pdcd6 (programmed cell death 6)
- Zfp580 (zinc finger protein 580)
- Fgfbp1 (fibroblast growth factor binding protein 1)
- Vash2 (vasohibin 2)
- Cnmd (chondromodulin)
- Prox1 (prospero homeobox 1)
- Vegfb (vascular endothelial growth factor B)
- Vash1 (vasohibin 1)
- Eng (endoglin)
- Krit1 (KRIT1, ankyrin repeat containing)
- Cav1 (caveolin 1, caveolae protein)
- Itga4 (integrin alpha 4)
- Thbs4 (thrombospondin 4)
- Dll4 (delta like canonical Notch ligand 4)
- Cxcl12 (C-X-C motif chemokine ligand 12)
- Adam17 (a disintegrin and metallopeptidase domain 17)
- Stat5a (signal transducer and activator of transcription 5A)
- Ccr3 (C-C motif chemokine receptor 3)
- Flt4 (FMS-like tyrosine kinase 4)
- Il12a (interleukin 12a)
- Mmrn2 (multimerin 2)
- Fgf2 (fibroblast growth factor 2)
- Nrarp (Notch-regulated ankyrin repeat protein)
- Cyba (cytochrome b-245, alpha polypeptide)
- Thbs1 (thrombospondin 1)
- Hmgb2 (high mobility group box 2)
- Arg1 (arginase, liver)
- Emc10 (ER membrane protein complex subunit 10)
- Rictor (RPTOR independent companion of MTOR, complex 2)
- Ptprm (protein tyrosine phosphatase receptor type M)
- Slc39a9 (solute carrier family 39 (zinc transporter), member 9)
- Aimp1 (aminoacyl tRNA synthetase complex-interacting multifunctional protein 1)
- Tsc2 (TSC complex subunit 2)
- Mdk (midkine)
- Akt3 (Akt serine/threonine kinase 3)
- Ccl11 (C-C motif chemokine ligand 11)
- Apln (apelin)
- Pik3cd (phosphatidylinositol-4,5-bisphosphate 3-kinase catalytic subunit delta)
- Prkd1 (protein kinase D1)
- Pold4 (polymerase (DNA-directed), delta 4)
- Aggf1 (angiogenic factor with G patch and FHA domains 1)
- Dicer1 (dicer 1, ribonuclease type III)
- Jcad (junctional cadherin 5 associated)
- Pdpk1 (3-phosphoinositide dependent protein kinase 1)
- Pdcl3 (phosducin-like 3)
- Jun (Jun proto-oncogene, AP-1 transcription factor subunit)
- Wnt5a (WNT family member 5A)
- Dysf (dysferlin)
- Il10 (interleukin 10)
- Rgcc (regulator of cell cycle)
- Ccl2 (C-C motif chemokine ligand 2)
- Tnmd (tenomodulin)
- Akt1 (Akt serine/threonine kinase 1)
- Nras (Nras proto-oncogene, GTPase)
- Sirt6 (sirtuin 6)
- Dlk1 (delta like non-canonical Notch ligand 1)
- Igf2 (insulin-like growth factor 2)
- Ecm1 (extracellular matrix protein 1)
- Atoh8 (atonal bHLH transcription factor 8)
- Mef2c (myocyte enhancer factor 2C)
- Cdh13 (cadherin 13)
- Gja1 (gap junction protein, alpha 1)
- Apoh (apolipoprotein H)
- Cav2 (caveolin 2)
- Bmp6 (bone morphogenetic protein 6)
- Ccl26 (C-C motif chemokine ligand 26)
- Stat3 (signal transducer and activator of transcription 3)
- Ang2 (angiogenin, ribonuclease A family, member 2)
- Hmox1 (heme oxygenase 1)
- Tnf (tumor necrosis factor)
- Pparg (peroxisome proliferator activated receptor gamma)
- Agtr1b (angiotensin II receptor, type 1b)
- Hmgb1 (high mobility group box 1)
- Nf1 (neurofibromin 1)
- Htr2b (5-hydroxytryptamine (serotonin) receptor 2B)
- Ang (angiogenin, ribonuclease, RNase A family, 5)
- Ghrl (ghrelin)
- Gdf2 (growth differentiation factor 2)
- Lrg1 (leucine-rich alpha-2-glycoprotein 1)
- Sulf1 (sulfatase 1)
- Ghsr (growth hormone secretagogue receptor)
- Mtor (mechanistic target of rapamycin kinase)
- Prkd2 (protein kinase D2)
- Rptor (regulatory associated protein of MTOR, complex 1)
- Nr4a1 (nuclear receptor subfamily 4, group A, member 1)
- F3 (coagulation factor III, tissue factor)
- Nus1 (NUS1 dehydrodolichyl diphosphate synthase subunit)
